# oligosaccharyltransferase complex A

Organism: Homo sapiens
Source: Gene Ontology annotations
Aspect: cellular component
Evidence codes: IDA direct assay

An oligosaccharyltransferase complex that contains STT3A as the catalytic subunit.

Genes annotated directly (9):
- DAD1 (defender against cell death 1): part of, IDA PMID:31831667; IDA PMID:36697828; IDA PMID:38670073
- OST4 (oligosaccharyltransferase complex subunit 4, non-catalytic): part of, IDA PMID:31831667; IDA PMID:36697828; IDA PMID:38670073
- KRTCAP2 (keratinocyte associated protein 2): part of, IDA PMID:28860277
- RPN1 (ribophorin I): part of, IDA PMID:31831667; IDA PMID:36697828; IDA PMID:38670073
- OSTC (oligosaccharyltransferase complex non-catalytic subunit): part of, IDA PMID:31831667; IDA PMID:36697828; IDA PMID:38670073
- DDOST (dolichyl-diphosphooligosaccharide--protein glycosyltransferase non-catalytic subunit): part of, IDA PMID:31831667; IDA PMID:36697828; IDA PMID:38670073
- RPN2 (ribophorin II): part of, IDA PMID:31831667; IDA PMID:36697828; IDA PMID:38670073
- TMEM258 (transmembrane protein 258): part of, IDA PMID:31831667; IDA PMID:36697828; IDA PMID:38670073
- STT3A (STT3 oligosaccharyltransferase complex catalytic subunit A): part of, IDA PMID:31831667; IDA PMID:36697828; IDA PMID:38670073

Identifier: GO:0160226
Synonyms: OST-A
Parent terms: is a oligosaccharyltransferase complex
